Organism: Mus musculus
Source: Alliance of Genome Resources disease annotations
Evidence codes: IEA electronic annotation

Associated genes (3):
- Igf1 (insulin-like growth factor 1): marker via orthology, IEA based on IGF1 (Hsa)
- Igfbp3 (insulin-like growth factor binding protein 3): implicated via orthology, IEA based on IGFBP3 (Hsa)
- Vdr (vitamin D (1,25-dihydroxyvitamin D3) receptor): implicated via orthology, IEA based on VDR (Hsa)

Disease: Turner syndrome
A gonadal dysgenesis that is characterized by short stature and early loss of ovarian function resulting from ovarian hypofunction or premature ovarian failure and has material basis in one missing or structurally altered X chromosome.
Identifier: DOID:3491
Synonyms: Bonnevie Ullrich syndrome; Gonadal Dysgenesis, 45,X; gonadal dysgenesis - Turner; karyotype 45, X; Monosomy X; monosomy X syndrome
Parent terms: is a gonadal dysgenesis; is a congenital heart disease; is a syndrome; is a Sex Chromosome Disorders of Sex Development
